# chemical compound accumulation: decreased (cadmium(2+))

Organism: Saccharomyces cerevisiae S288C
Source: Saccharomyces Genome Database phenotype annotations

Genes whose perturbation gives this phenotype (3):
- GEX1 (glutathione exchanger): overexpression, classical genetics, growth in the presence of Cd(2+) for 6 hr PMID:21490148
- ZRT1 (high-affinity Zn(2+) transporter ZRT1): null, classical genetics, reduction in the intracellular cadmium accumulation relative to wt after addition of 50 uM Cd PMID:26999708
- SSA4 (Hsp70 family chaperone SSA4): overexpression, classical genetics, cadmium dichloride (50µM), decreased accumulation of Cd2+, resulting in enhanced Cd2+ tolerance PMID:39456809

Parent terms: is a chemical compound accumulation: decreased
